Organism: Danio rerio
Source: Gene Ontology annotations
Aspect: biological process
Evidence codes: IBA biological aspect of ancestor; IEA electronic annotation; ISS sequence or structural similarity

Genes annotated directly (2):
- mto1 (mitochondrial tRNA translation optimization 1): involved in, IBA; IEA
- gtpbp3 (GTP binding protein 3, mitochondrial): involved in, ISS

Further genes annotated to more specific terms (1):
- trmu (tRNA 5-methylaminomethyl-2-thiouridylate methyltransferase)

GO term: mitochondrial tRNA wobble uridine modification
The process in which a uridine in position 34 of a mitochondrial tRNA is post-transcriptionally modified.
Identifier: GO:0070899
Parent terms: is a tRNA wobble uridine modification; is a mitochondrial tRNA modification
Child terms with annotated genes: mitochondrial tRNA wobble position uridine thiolation (1)
